# methotrexate transport

Organism: Mus musculus
Source: Gene Ontology annotations
Aspect: biological process
Evidence codes: IDA direct assay; IEA electronic annotation; ISO sequence orthology

The directed movement of methotrexate, 4-amino-10-methylformic acid, into, out of or within a cell, or between cells, by means of some agent such as a transporter or pore. Methotrexate is a folic acid analogue and a potent competitive inhibitor of dihydrofolate reductase.

Genes annotated directly (2):
- Slc19a1 (solute carrier family 19 (folate transporter), member 1): involved in, IDA PMID:9748272; IEA; ISO
- Slc46a1 (solute carrier family 46, member 1): involved in, IEA

Identifier: GO:0051958
Parent terms: is a dicarboxylic acid transport; is a nitrogen compound transport
